# aggressive periodontitis

Organism: Saccharomyces cerevisiae S288C
Source: Alliance of Genome Resources disease annotations
Evidence codes: IEA electronic annotation

A periodontitis that is characterized by rapid attachment loss and bone destruction in the presence of little local factors such as dental plaque and dental calculus resulting in inflammation and a loss of periodontium.

Associated genes (4):
- CPR1 (peptidylprolyl isomerase CPR1): marker via orthology, IEA based on PPIA (Hsa)
- CPR3 (peptidylprolyl isomerase CPR3): marker via orthology, IEA based on PPIA (Hsa)
- GTT2 (glutathione transferase GTT2): implicated via orthology, IEA based on GSTT1 (Hsa)
- YLR001C (uncharacterized protein): implicated via orthology, IEA based on Postn (Mmu)

Identifier: DOID:1474
Synonyms: circumpubertal periodontitis; early-onset periodontitis; JP; JPD; Juvenile Periodontitis; PPP
Parent terms: is a periodontitis
